diacylglycerol-dependent, calcium-independent serine/threonine kinase activity
Macaca mulatta, Gene Ontology annotations

Catalysis of the reaction: ATP + a protein = ADP + a phosphoprotein. This reaction is activated by diacylglycerol but not by calcium.

Identifier: GO:0004699
Synonyms: calcium-independent PKC activity; novel protein kinase C activity
Parent terms: is a diacylglycerol-dependent serine/threonine kinase activity
Aspect: molecular function
Evidence codes: IEA electronic annotation

Genes annotated directly: enables, IEA (7):
- PRKD1 (protein kinase D1)
- PRKD2 (protein kinase D2)
- PRKD3 (protein kinase D3)
- PRKCE (protein kinase C epsilon)
- PRKCI (protein kinase C iota)
- PRKCD (protein kinase C delta)
- PRKCQ (protein kinase C theta)
